# cAMP response element binding

Organism: Homo sapiens
Source: miEAA, miRPathDB GO Molecular function mature

microRNAs (7):
hsa-miR-1224-3p, hsa-miR-139-5p, hsa-miR-200b-3p, hsa-miR-204-5p, hsa-miR-33b-5p, hsa-miR-4720-3p, hsa-miR-4804-3p
